# 90S preribosome

Organism: Bos taurus
Source: Gene Ontology annotations
Aspect: cellular component
Evidence codes: IBA biological aspect of ancestor; IEA electronic annotation

A large ribonucleoprotein complex considered to be the earliest preribosomal complex. In S. cerevisiae, it has a size of 90S and consists of the 35S pre-rRNA, early-associating ribosomal proteins most of which are part of the small ribosomal subunit, the U3 snoRNA and associated proteins.

Genes annotated directly (2):
- SLX9 (SLX9 ribosome biogenesis factor): part of, IEA
- UTP4 (UTP4 small subunit processome component): part of, IEA

Genes annotated directly: part of, IBA (7):
SRFBP1, TBL3, UTP20, TSR1, RRP36, KRI1, BMS1

Further genes annotated to more specific terms (12):
BOP1, WDR3, NOC2L, RRP7, WDR12, IMP4, MPHOSPH10, PWP2, IMP3, WDR36, PES1, NOC4L

Identifier: GO:0030686
Parent terms: is a preribosome
Child terms with annotated genes: Noc1p-Noc2p complex (1); Noc4p-Nop14p complex (1); Pwp2p-containing subcomplex of 90S preribosome (3); UTP-C complex (1); Mpp10 complex (3); PeBoW complex (3)
